# SON (SON DNA and RNA binding protein)

Organism: Homo sapiens
Source: ChEA3 tissue library, hematopoietic
Content: genes co-expressed with the factor in samples of this tissue

Co-expressed genes (300):
SRRM2, KMT2D, DDX17, ILF3, NLRP14, ALDH7A1P4, TRBV4-1, POLR2A, ACIN1, ZNF441, CTB-33G10.1, LIMK2, NUMA1, BRD2, CLASRP, HNRNPL, KDM5C, TRA2B, HNRNPUL1, SNRNP70, CIC, PRRC2A, SBF1, GS1-590J6.2, SF1,
SRCAP, EIF4G2, ARHGEF2, LSM14B, ANAPC2, NEURL4, CICP14, PRR12, UBTF, MYH9, RP11-958N24.1, INTS1, WDFY4, HNRNPUL2, RP11-61L23.2, ATP2A2, PRADC1P1, PRRC2B, ATXN2L, HNRNPK, NOTCH1, PPP6R1, MTA1, GYS2, EWSR1,
CHD3, GRK2, GTF2I, LENG8, MAPK8IP3, ZMIZ2, PCNX3, FAM53B, WASH5P, DCAF15, PKD1P1, MYO18A, FZR1, NOP9, AMY2B, SRSF5, RP11-1212A22.1, MAZ, POM121, PBX2, DOCK2, RAPGEF1, FUS, U2AF2, ATP2A3,
MTA2, CCNL1, SMARCD1, SEC16A, ZNF646, NDOR1, CEP131, WDR82, PPP3R1, HCFC1, KHSRP, PTBP1, PHRF1, TMEM259, NUFIP2, TNRC18, SFPQ, SAFB, CSDE1, RP4-816N1.8, BLTP2, HNRNPUL2-BSCL2, DNM2, SUN2, GRAMD4,
FBRS, INPPL1, HNRNPA2B1, SEPTIN9, EIF4G1, PI4KA, DDX39B, CTC-281F24.5, KHNYN, ACTR2, TET3, NUTM2D, ZNF768, PPP1R12C, PIP4K2B, MBD6, RASGRP2, PPP1R9B, PPAN-P2RY11, DYRK1A, RPL6, UPF1, HNRNPM, EEF2, NOP53,
GNB1, EIF4H, CCAR2, KLF13, TPT1, SENP3, FBXL19, UBR4, RASAL3, YBX1, FAM168B, MEF2D, KCNA3, RAI1, ZNF598, TGOLN2, CSNK1G2, MLLT6, CNOT3, MBNL1, LEMD2, MARK2, KDM2A, LMNB1, NRROS,
LRCH4, TRIM28, REXO1, ATP13A2, STRN, SCAF4, CTD-3148I10.9, ARHGEF1, PIEZO1, TGM4, TRBJ2-7, ARHGAP33, INPP5D, HNRNPA3, UBALD1, ZNF316, TRAJ49, KRT8P46, PFKL, RPL11, UBQLN1, ATXN7L3, ZMIZ1, TEPSIN, TLN1,
ARHGAP45, CLCN7, ERF, MAML1, FAM120A, ARHGAP4, RAVER1, HNRNPD, KLHL11, MTOR, IKZF1, FREY1, TRAPPC10, HDGF, SLC35E2B, AKAP17A, MACROH2A1, TMEM123, RPS24, SF3A1, PLEKHM2, CCDC88C, CHD4, AP1B1, FSCN2,
USP19, SYVN1, KMT2B, PLXND1, SMCHD1, BAHCC1, DAZAP1, DOT1L, SPN, FBRSL1, CAMK4, MSN, LTB4R2, KIF5B, STK26, NSD1, RPL26, CDKN1B, CSNK1D, MYO9B, MYO15B, CARMIL2, KB-1572G7.5, PTPN1, TELO2,
ISY1-RAB43, MARCKSL1P1, NCKAP1L, KCNAB2, LINGO3, MAFK, SREBF2, SUPT6H, NCOR2, ZZEF1, STT3B, IGLVIVOR22-2, PRPF8, SART1, ARFGAP1, LDB1, STIMATE-MUSTN1, C11orf42, PHF2, TPD52L2, FLNA, HECTD4, AC131097.4, ZBTB12, DGKZ,
CYTH1, NUP210, CHERP, ATF4, GTPBP1, BAG6, TRAJ44, TSC22D4, SYNGAP1, SCAF1, RPL22, PREX1, AC000078.5, H1-10, PACSIN2, ANP32A, HMGN1, TAF15, KHDRBS1, RP11-488L18.4, MKI67, P2RY4, RBM33, SRRT, YWHAG,
AKT1, ESYT2, KLF16, CDK12, CYP2D6, AC093162.5, RPL23AP42, MSI2, NUCLEOLIN, PARP10, CMPK1, ASCC3, DYNC1H1, CHPF2, DUXAP5, ATP1A1, RUNX1, SUPT5H, DDX3X, TTC7A, TP53I13, SUGP2, PRRC2C, CTD-2575K13.6, PRPF19
